ubiquitin-protein transferase activity
Arabidopsis thaliana, Gene Ontology annotations

Catalysis of the transfer of ubiquitin from one protein to another via the reaction X-Ub + Y = Y-Ub + X, where both X-Ub and Y-Ub are covalent linkages.

Identifier: GO:0004842
Parent terms: is a ubiquitin-like protein transferase activity
Child terms with annotated genes: ubiquitin protein ligase activity (483); ubiquitin conjugating enzyme activity (41)
Aspect: molecular function
Evidence codes: IBA biological aspect of ancestor; IC inferred by curator; IDA direct assay; IEA electronic annotation; IMP mutant phenotype; ISS sequence or structural similarity; TAS traceable author statement

Genes annotated directly (155):
- AIP2: enables, IDA PMID:15644464; IDA PMID:15998807; IEA
- AIRP1: enables, IDA PMID:15644464; IDA PMID:20884812; IBA
- AIRP2: enables, IDA PMID:21969385
- APC11: enables, ISS PMID:14508008
- APD2: enables, IDA PMID:22897245
- ARI8: enables, IDA PMID:15644464; IEA
- AT1G12760: enables, IDA PMID:15644464
- AT1G14260: enables, IDA PMID:15644464
- AT1G23030: enables, IDA PMID:26163577; IEA
- AT1G26800: enables, IDA PMID:41271974; IEA
- AT1G49200: enables, IBA; IEA
- AT1G49210: enables, IDA PMID:15644464; IBA; IEA
- AT1G49220 (RING/U-box superfamily protein): enables, IBA; IEA
- AT1G67180: enables, IDA PMID:35412914
- AT1G71020: enables, IDA PMID:26163577; IEA
- AT2G20650: enables, ISS PMID:23482858
- AT2G42360: enables, IDA PMID:15644464; IDA PMID:16339806
- AT2G44330: enables, IDA PMID:15644464
- AT3G05545: enables, IDA PMID:15644464; IEA
- AT3G06330: enables, IDA PMID:15644464
- AT3G18773: enables, IBA; IEA
- AT3G19910: enables, ISS
- AT3G29270: enables, IDA PMID:15644464
- AT3G42830: enables, TAS PMID:11019805
- AT3G56580: enables, IDA PMID:23415322
- AT4G10160: enables, IDA PMID:15644464; IDA PMID:16339806
- AT4G28370: enables, IDA PMID:23482858
- AT4G28890: enables, IDA PMID:15644464; IBA
- AT5G05280: enables, IDA PMID:23347376; IEA
- AT5G18320: enables, IDA PMID:28077082; IEA
- AT5G18330: enables, IDA PMID:28077082; IEA
- AT5G18340 (ARM repeat superfamily protein): enables, IDA PMID:28077082; IEA
- AT5G18650: enables, IDA PMID:23403577; IEA
- AT5G38070: enables, IDA PMID:15644464
- AT5G42200: enables, IDA PMID:15644464; IDA PMID:16339806
- AT5G53910: enables, IDA PMID:15644464
- ATL15: enables, IDA PMID:15644464; IDA PMID:16339806
- ATL4: enables, IDA PMID:15644464
- ATL6: enables, IDA PMID:15644464; IDA PMID:22481162
- ATL9: enables, IDA PMID:15644464; IDA PMID:21203445
- ATUBC2-1: enables, IDA PMID:16339806; IDA PMID:8219072
- BB: enables, IDA PMID:16461280; IEA; IBA
- BRCA1: enables, IDA PMID:15644464; IBA
- BRG1: enables, IDA PMID:20921156; IBA
- BRIZ1: enables, IDA PMID:20810661
- BRIZ2: enables, IDA PMID:20810661
- CER9: enables, TAS PMID:23404890
- CHIP: enables, IDA PMID:12805616; IDA PMID:16640601; IEA
- CNI1: enables, IDA PMID:19702666
- COP1 (Transducin/WD40 repeat-like superfamily protein): enables, IDA PMID:15705947; IMP PMID:26474641
- CUL4: contributes to, IC PMID:16844902
- DAL1: enables, IDA PMID:23118188; IEA; IBA
- DNF: enables, IDA PMID:20435904; IBA
- DRIP1 (DREB2A-interacting protein 1): enables, IDA PMID:18552202; IEA; IBA
- DRIP2: enables, IDA PMID:18552202; IEA; IBA
- EID1 (F-box family protein): enables, ISS PMID:11316788
- FUS9: enables, ISS PMID:11877375
- GRH1: enables, ISS PMID:12008900
- HOS1: enables, IDA PMID:16702557; IEA; IBA
- HUB1: enables, IDA PMID:17329565; IEA
- HWS: enables, ISS PMID:17496113
- KAK: enables, IEA; ISS PMID:12969426
- KEG: enables, IDA PMID:17194765; IDA PMID:18815384; IEA; IBA
- LOG2: enables, IDA PMID:22291198; IEA
- LUL1: enables, IDA PMID:22291198; IEA
- LUL2: enables, IDA PMID:22291198; IEA
- LUL3: enables, IDA PMID:22291198; IEA
- LUL4 (RING/U-box superfamily protein): enables, IDA PMID:22291198; IEA
- NLA: enables, TAS PMID:18753285; IMP PMID:24122828; IBA
- ORTHL: enables, IDA PMID:18643997; IEA
- PEX10: enables, IDA PMID:23336935
- PEX12: enables, IDA PMID:23336935
- PEX4: enables, ISS PMID:16272432
- PRT1 (proteolysis 1): enables, TAS PMID:11019805
- PRT6: enables, IDA PMID:17572409; IEA
- PUB12 (armadillo/beta-catenin repeat protein): enables, IDA PMID:21680842; IEA
- PUB13: enables, IDA PMID:14657406; IDA PMID:21680842; IEA
- PUB14: enables, IDA PMID:15231834; IEA
- PUB17: enables, IDA PMID:16531496; IEA
- PUB18: enables, IDA PMID:14657406; IEA
- PUB22: enables, IDA PMID:18771922; IDA PMID:23170036; IEA
- PUB23: enables, IDA PMID:18771922; IEA
- PUB24: enables, IDA PMID:18771922; IEA
- PUB29: enables, IDA PMID:14657406; IEA
- PUB38 (plant U-box 38): enables, IDA PMID:14657406; IEA
- PUB45: enables, IDA PMID:14657406; IEA
- PUB9: enables, IDA PMID:14657406; IEA
- RDUF1: enables, IDA PMID:22405823
- RDUF2: enables, IDA PMID:22405823
- RFI2: enables, IDA PMID:15644464; IEA; IBA
- RGLG1: enables, IDA PMID:22095047; IBA; IEA
- RGLG2: enables, IDA PMID:15644464; IDA PMID:22095047; IBA; IEA
- RGLG3: enables, IDA PMID:22898498; IBA
- RGLG4: enables, IDA PMID:22898498; IBA
- RHA1B: enables, IDA PMID:15644464
- RHA2A: enables, IDA PMID:15644464; IDA PMID:19286935
- RHA2B: enables, TAS PMID:12062802
- RHF1A: enables, IDA PMID:15644464; IBA
- RIN2: enables, IDA PMID:16212605; IEA; ISS PMID:16212605
- RIN3: enables, IDA PMID:16212605; IEA; ISS PMID:16212605
- RING (SBP (S-ribonuclease binding protein) family protein): enables, IDA PMID:20921156; IDA PMID:39337952; IBA
- RING1: enables, IDA PMID:18643987; IBA
- RMA1: enables, IDA PMID:11329381
- RMA2: enables, IDA PMID:19224217; IDA PMID:20152813
- RMA3: enables, IDA PMID:19224217
- SAP5: enables, IDA PMID:21293909; IBA
- SAUL1: enables, IDA PMID:19309463; IEA; IBA
- SDIR1: enables, IDA PMID:17573536
- SGR9: enables, IDA PMID:21602290
- SIS3: enables, IDA PMID:20147494; IEA; IBA
- SKIP2: enables, ISS PMID:12169662
- SKP2A: enables, IDA PMID:19704565
- TED3: enables, IDA PMID:23336935
- TIR1: enables, IC PMID:10398681
- UBA 2 (ubiquitin activating enzyme 2): enables, IDA PMID:9076989; IEA
- UBA1: enables, IDA PMID:9076989; IEA
- UBC1: enables, IDA PMID:16339806; IEA
- UBC10: enables, IDA PMID:16339806; IEA
- UBC11: enables, IDA PMID:16339806; IEA
- UBC13 (ubiquitin-conjugating enzyme 13): enables, IDA PMID:16339806; IEA
- UBC14: enables, IDA PMID:16339806; IEA
- UBC19: enables, IDA PMID:16339806; ISS PMID:12427990
- UBC2: enables, IDA PMID:16339806; IEA; ISS PMID:9371881
- UBC20: enables, ISS PMID:12427990
- UBC22: enables, IDA PMID:16339806
- UBC27: enables, IDA PMID:16339806; IEA
- UBC28: enables, IDA PMID:16339806; IEA
- UBC29: enables, IDA PMID:16339806; IEA
- UBC3: enables, IDA PMID:16339806; IEA
- UBC30: enables, IDA PMID:16339806; IEA
- UBC32: enables, IDA PMID:16339806
- UBC34: enables, IDA PMID:16339806
- UBC35: enables, IDA PMID:16339806; IEA
- UBC36 (ubiquitin-conjugating enzyme 36): enables, IDA PMID:16339806; IEA
- UBC4: enables, IDA PMID:16339806; IEA; ISS PMID:8155884
- UBC5: enables, IDA PMID:16339806; IEA
- UBC6: enables, IDA PMID:16339806; IEA; ISS PMID:7948890
- UBC7 (ubiquitin-conjugating enzyme E2): enables, IDA PMID:16339806; IEA
- UBC8: enables, IDA PMID:16339806; IDA PMID:8220461; IEA; ISS PMID:8220461
- UBC9 (ubiquitin conjugating enzyme 9): enables, IDA PMID:16339806; IEA
- UFO: enables, IMP PMID:18287201; IBA
- UPL1: enables, IDA PMID:10571878; IMP PMID:10571878; IEA; ISS PMID:10571878
- UPL2: enables, TAS PMID:11019805; IEA
- UPL5: enables, IDA PMID:20409006; IEA
- VFB1: enables, ISS PMID:12169662
- VFB2: enables, ISS PMID:12169662
- VFB3: enables, ISS PMID:12169662
- VIM1: enables, IDA PMID:18643997; ISS; IEA
- VIM2: enables, IDA PMID:18643997; IEA
- VIM3: enables, IDA PMID:18643997; IEA
- VIM4: enables, ISS; IEA
- VIM5: enables, ISS; IEA
- XBAT32: enables, IDA PMID:15584963; IDA PMID:20511490; IDA PMID:22339729; IBA; 1 more
- XBAT33 (uncharacterized protein): enables, IDA PMID:15644464; IBA; IEA
- XBAT35: enables, IDA PMID:22628544

Genes annotated directly: enables, IBA (59):
AT5G19970, AT1G75870, AT4G01023, AT3G28280, AT5G54620, RHB1A, AT2G07020, AT1G72220, AT1G67800, BRG3, emb1379, AT2G20030, AT1G12855, AT5G41350, AT5G15500, BARD1, AT5G06420, ATL3, AT5G26150, AT3G23950, AT1G53820, AT5G38895, AT4G30370, ANK, AT4G33160,
ATL43, AT4G33565, ATL4H, AT1G72760, XBAT31, AT2G44578, AT5G47050, AT2G38920, AT3G60966, AT3G28330, AT1G49230, BRG2, AT3G28223, AT2G18670, AT5G15710, AT5G35380, AT5G17600, AT1G78940, AT1G14500, AT1G49990, AT1G01350, AT2G37580, AT3G24760, AT1G16760, AT3G03550,
AT5G43190, AT2G44581, AT3G11110, AT1G14480, AT3G02290, AT5G51160, AT1G69085, RHF2A, AT2G12290

Genes annotated directly: enables, IEA; IBA (31):
- AT1G01660 (RING/U-box superfamily protein)
- AT1G01670 (RING/U-box superfamily protein)
- AT1G56030 (RING/U-box protein)
- AT1G56040 (HEAT/U-box protein)
- AT1G68940 (Armadillo/beta-catenin-like repeat family protein)
- AT1G74870 (RING/U-box superfamily protein)
- AT2G15260 (RING/U-box superfamily protein)
- AT2G19410 (U-box domain-containing protein kinase family protein)
- AT2G45910 (U-box domain-containing protein kinase family protein)
- AT2G45920 (U-box domain-containing protein)
- AT3G23060 (RING/U-box superfamily protein)
- AT3G45630 (RNA binding (RRM/RBD/RNP motifs) family protein)
- AT3G47180 (RING/U-box superfamily protein)
- AT3G49060 (U-box domain-containing protein kinase family protein)
- AT3G61390 (RING/U-box superfamily protein)
- AT4G13490 (RING/U-box superfamily protein)
- AT4G25160 (U-box domain-containing protein kinase family protein)
- AT5G51270 (U-box domain-containing protein kinase family protein)
- AT5G52150 (RING/U-box superfamily protein)
- AT5G52155 (E3 ubiquitin ligase BIG BROTHER-like protein)
- AT5G57035 (U-box domain-containing protein kinase family protein)
- AT5G60170 (RNA binding (RRM/RBD/RNP motifs) family protein)
- AT5G61550 (U-box domain-containing protein kinase family protein)
- AT5G61560 (U-box domain-containing protein kinase family protein)
- AT5G62910 (RING/U-box superfamily protein)
- AT5G65500 (U-box domain-containing protein kinase family protein)
- MAC3A (MOS4-associated complex 3A)
- MAC3B (MOS4-associated complex 3B)
- PUB43 (ARM repeat superfamily protein)
- RKP (uncharacterized protein)
- ZCF61 (E3 Ubiquitin ligase family protein)

Genes annotated directly: enables, IEA (88):
- AT5G65740 (zinc ion binding protein)
- AT3G48070 (RING/U-box superfamily protein)
- ARI14 (IBR domain-containing protein)
- AT5G40140 (RING/U-box superfamily protein with ARM repeat domain-containing protein)
- ARI13 (RING/U-box superfamily protein)
- ARI12 (RING/U-box superfamily protein)
- AT5G37560 (RING/U-box superfamily protein)
- AT3G45560 (zinc finger (C3HC4-type RING finger) family protein)
- HUB2 (histone mono-ubiquitination 2)
- UPL4 (ubiquitin-protein ligase 4)
- AT3G45540 (RING/U-box protein with C6HC-type zinc finger)
- UPL6 (ubiquitin protein ligase 6)
- PUB15 (Plant U-Box 15)
- AT3G49810 (ARM repeat superfamily protein)
- UPL7 (ubiquitin-protein ligase 7)
- AT1G14200 (RING/U-box superfamily protein)
- PUB39 (PLANT U-BOX 39)
- AT3G45510 (RING/U-box protein)
- PUB4 (RING/U-box superfamily protein with ARM repeat domain-containing protein)
- ARI15 (RING/U-box superfamily protein)
- AT5G63740 (RING/U-box superfamily protein)
- CMPG2 (CYS, MET, PRO, and GLY protein 2)
- PUB19 (ARM repeat superfamily protein)
- AT5G65920 (ARM repeat superfamily protein)
- AT2G25360 (RING/U-box superfamily protein)
- AT3G02840 (ARM repeat superfamily protein)
- AT2G40640 (RING/U-box superfamily protein)
- ARI10 (RING/U-box superfamily protein)
- ARI7 (IBR domain-containing protein)
- AT2G28540 (RNA binding (RRM/RBD/RNP motifs) family protein)
- AT3G54790 (ARM repeat superfamily protein)
- AT2G19610 (RING/U-box superfamily protein)
- SAUR21 (ARM repeat superfamily protein)
- AT5G15400 (U-box domain-containing protein)
- AT2G26135 (RING/U-box protein with C6HC-type zinc finger)
- CMPG1 (CYS, MET, PRO, and GLY protein 1)
- AT1G35183 (zinc finger, C3HC4 type (RING finger) protein)
- AT3G43750 (RING/U-box protein with C6HC-type zinc finger domain-containing protein)
- AT3G45470 (IBR domain containing protein)
- AT5G03450 (Transducin/WD40 repeat-like superfamily protein)
- PUB8 (plant U-box 8)
- AT5G05230 (RING/U-box superfamily protein)
- ARI1 (RING/U-box superfamily protein)
- AT2G26130 (RING/U-box protein with C6HC-type zinc finger)
- AT5G67340 (ARM repeat superfamily protein)
- AT5G60250 (zinc finger (C3HC4-type RING finger) family protein)
- AT2G25370 (RING/U-box superfamily protein)
- AT3G45555 (RING/U-box protein)
- AT1G67530 (ARM repeat superfamily protein)
- AT3G53690 (RING/U-box superfamily protein)
- AT1G15165 (RING/FYVE/PHD zinc finger superfamily protein)
- SPL2
- PUB54 (plant U-box 54)
- PUB25 (plant U-box 25)
- AT3G14250 (RING/U-box superfamily protein)
- AT4G19670 (RING/U-box superfamily protein)
- AT3G62970 (zinc finger (C3HC4-type RING finger) family protein)
- ARI11 (RING/U-box superfamily protein)
- AT1G14688 (E3 ubiquitin ligase)
- AT5G60820 (RING/U-box superfamily protein)
- AT5G37490 (ARM repeat superfamily protein)
- AT5G58680 (ARM repeat superfamily protein)
- AT5G22920 (CHY-type/CTCHY-type/RING-type Zinc finger protein)
- AT4G36550 (ARM repeat superfamily protein)
- AT5G52140 (RING/U-box superfamily protein)
- ARI3 (RING/U-box superfamily protein)
- ARI6 (miscRNA)
- UBC12 (ubiquitin-conjugating enzyme 12)
- PUB26 (plant U-box 26)
- ARI4 (IBR domain containing protein)
- AT3G43180 (RING/U-box superfamily protein)
- ARI9 (RING/U-box superfamily protein)
- AT3G45570 (RING/U-box protein with C6HC-type zinc finger domain-containing protein)
- AT3G45580 (RING/U-box protein with C6HC-type zinc finger)
- PUB49 (plant U-box 49)
- AT5G07640 (RING/U-box superfamily protein)
- AT5G09800 (ARM repeat superfamily protein)
- ARI16 (IBR domain-containing protein)
- AT3G45480 (RING/U-box protein with C6HC-type zinc finger)
- AT1G24330 (ARM repeat superfamily protein)
- AT5G03750 (E3 ubiquitin-protein ligase)
- ARI5 (RING/U-box superfamily protein)
- AT2G21420 (IBR domain containing protein)
- AT5G25560 (CHY-type/CTCHY-type/RING-type Zinc finger protein)
- ARI2 (RING/U-box superfamily protein)
- NHL8 (NDR1/HIN1-like 8)
- AT3G45460 (IBR domain containing protein)
- AT5G62560 (RING/U-box superfamily protein with ARM repeat domain-containing protein)

Genes annotated directly: contributes to, IBA | enables, IEA (4):
AT2G22690 AT3G55070 AT4G37880 AT5G09630

Further genes annotated to more specific terms (253):
AT2G29840, AT3G62240, UBC23, AT2G41980, AT3G58030, AT1G72200, APD1, AT3G28620, RHC2A, AT1G53010, AT5G43200, AT3G15740, MBR1, AT5G37870, AT5G05530, APD4, AT5G36001, XBAT34, AT5G37910, AT1G72175, AT1G60360, AT1G04360, AT3G47160, AT2G32790, ATCRT1,
AT4G33940, AT1G66630, AT4G23860, BTS, AT1G09060, AT5G49665, AT1G57730, AT5G57750, UBC31, AT3G26730, AT4G00305, AT1G35330, AT5G06490, AT5G15820, AT1G21960, ATL1F, AT5G07225, AT3G14320, AT2G24330, AT1G66660, emb1974, AT3G60300, AT1G52780, AT3G61550, AT3G13672,
UBC37, RBX1, AT4G16490, AT3G13430, AT1G35630, AT2G46493, AT2G42030, AT4G18110, UBC26, AT5G42940, Hrd1B, AT2G46160, AT4G21700, AT1G74620, AT2G46495, AT2G24370, AT1G28040, AT2G27940, AT4G22820, AT5G12000, AT3G58720, AT4G09120, AT2G35910, AT3G30460, AT1G63840,
AT3G19950, AT5G41430, AT1G63170, AT1G18780, AT1G78420, AT1G17145, AT4G31450, AT5G37230, AT1G22670, AT1G68180, AT4G31080, XERICO, AT5G05910, EDA40, AT1G03365, AT4G03000, AT5G41450, AT1G23980, AT3G02340, RHC1A, AT2G34990, AT3G61410, AT2G47090, AT2G23780, AT4G09100,
AT5G53360, AT3G61180, AT5G47610, AT4G10150, AT4G17410, BIG, AT1G77830, AT2G28920, AT4G12150, AT3G61790, AT3G26750, AT5G66070, At3g63550, AT4G17920, AT5G58787, AT4G30400, AT5G37270, RING1A, AT3G60080, MBR2, AT3G12775, RING1B, AT2G37150, AT1G20823, AT4G17245,
AT5G07040, RHA1A, AT1G53190, AT5G48655, AT4G12210, AT3G47020, RHA3B, AT4G31230, RHA3A, UBC25, AT3G14970, AT5G01980, AT3G10815, APC10, AT1G18770, AT3G13228, AT5G37930, AT4G24015, AT5G01160, AT5G01960, AT1G75340, AT1G66650, BRH1, SINAT2, AT1G68070,
ATL63, MEE16, AT5G47430, RMR1, AT1G17540, AT2G25410, ATL8, CIP8, AT5G37250, AT3G48030, HEI10, AT4G15975, AT3G43430, WAVH1, AT2G42350, AT1G18910, AT3G15070, AT2G03000, AT2G46494, ATL5, AT2G34000, UBC33, AT5G41400, AT4G27880, AT5G54990,
AT3G18930, AT1G71980, AT1G17970, AT4G09560, AT1G53025, AT2G44410, AT5G46650, RIE1, AT1G66620, AT1G51930, AT1G73760, Hrd1A, AT1G18760, AT1G74990, AT3G10910, AT2G15580, AT5G24870, AT5G01880, AT4G12190, AT5G15790, APD3, AT1G13195, AT4G38140, AT5G67120, AT1G45180,
UBC16, AT1G36950, AT4G12810, AT3G20200, AT5G37890, AT1G53023, AT4G09130, AT4G26400, DEP, AT4G12710, AT5G14510, AT1G18660, UBC18, AT5G37200, AT5G10650, AT1G66610, PHO2, AT3G07200, AT5G41440, AT5G11620, AT4G09110, AT4G05350, AT2G35420, ATL2, AT1G33480,
AT5G53110, AT1G49850, AT1G22510, AT1G19310, AT5G37900, AT4G40070, AT5G08139, WAVH2, AT4G32670, AT1G35625, AT4G11680, UBC17, AT3G42770, AT5G62800, AT4G00070, AT3G01400, AT1G74770, AT5G58410, AT2G47560, AT5G40250, AT5G37280, AT3G03440, AT5G26640, AT1G55530, AT3G08505,
AT5G43420, AT5G20310, AT1G61620
